ALDH5A1 (Homo sapiens): relations recorded in curated interaction databases

ALDH5A1 interacts with ABAT (HPRD) [PMID 6470007]; ACO2 (BioGRID) [PMID 26344197]; ADI1 (BioGRID) [PMID 26344197]; AHI1 (BioGRID) [PMID 33961781]; ALDH1B1 (BioGRID) [PMID 26344197]; ALDH8A1 (BioGRID) [PMID 26344197]; ARF5 (BioGRID) [PMID 26344197]; BRCA1 (BioGRID) [PMID 34591612]; CEP135 (IntAct) [PMID 35709258]; CLIC6 (IntAct) [PMID 35914814]; CLPP (BioGRID) [PMID 32628020]; FGL1 (IntAct/BioGRID) [PMID 26186194, 28514442, 33961781]; FH (BioGRID) [PMID 26344197]; FHIP2B (IntAct) [PMID 34882091]; GATC (IntAct/BioGRID) [PMID 28514442]; GLMP (IntAct/BioGRID) [PMID 28514442]; GPR55 (BioGRID) [PMID 33961781]; HNF4A (BIND) [PMID 14988562]; HSCB (IntAct/BioGRID) [PMID 28380382]; HSPA8 (BioGRID) [PMID 32687490]; IRAK4 (IntAct/BioGRID) [PMID 32707033]; JUN (IntAct) [PMID 25609649]; KEAP1 (IntAct) [PMID 34591642]; LRRK2 (IntAct) [PMID 31046837]; MAGEA11 (IntAct/BioGRID) [PMID 24722188].
ALDH5A1 interacts with MALAT1 (BioGRID) [PMID 28973437]; MAPT (IntAct) [PMID 35063084]; METAP2 (BioGRID) [PMID 33961781]; MRPL23 (BioGRID) [PMID 33961781]; MRPL50 (IntAct/BioGRID) [PMID 28514442]; MSRB2 (BioGRID) [PMID 33961781]; NFKB1 (IntAct) [PMID 25609649]; NR3C1 (IntAct) [PMID 20195357]; OGT (BioGRID) [PMID 32994395]; ONECUT1 (BIND) [PMID 14988562]; OXLD1 (IntAct/BioGRID) [PMID 26186194, 28514442]; PAGE4 (BioGRID) [PMID 32698014]; PCNA (IntAct) [PMID 26030842]; PKM (BioGRID) [PMID 26344197]; PRKD3 (IntAct/BioGRID) [PMID 32707033]; PRKN (BioGRID) [PMID 35256949, 35509820]; PRNP (IntAct/BioGRID) [PMID 29791485]; RPE (BioGRID) [PMID 26344197]; SEC31A (BioGRID) [PMID 26344197]; SEC31B (BioGRID) [PMID 26344197]; SOD2 (BioGRID) [PMID 22939629]; SRP54 (BioGRID) [PMID 35271311]; SSBP1 (BioGRID) [PMID 22939629]; TBRG4 (BioGRID) [PMID 32877691]; TIAL1 (BioGRID) [PMID 22939629].
ALDH5A1 interacts with TOMM40 (BioGRID) [PMID 22939629]; TRIM67 (BioGRID) [PMID 36215168]; UBE2M (BioGRID) [PMID 28581483]; UMPS (BioGRID) [PMID 26344197]; VCP (BioGRID) [PMID 29599191]; VDAC1 (BioGRID) [PMID 22939629]; ZRANB1 (BioGRID) [PMID 35944360].